# PMC6021240-oncotarget-09-27605-s009.xlsx-Sheet1-PIM3 PIM3

Organism: Homo sapiens
Source: Enrichr library Rummagene kinases
Set type: gene sets mined from supplementary tables of open-access papers
Resource: https://rummagene.com/

Genes (78):
- ACSL1 (acyl-CoA synthetase long chain family member 1)
- ADAM15 (ADAM metallopeptidase domain 15)
- AHSP (alpha hemoglobin stabilizing protein)
- ALDH9A1 (aldehyde dehydrogenase 9 family member A1)
- APOH (apolipoprotein H)
- CACNA1D (calcium voltage-gated channel subunit alpha1 D)
- CACNG5 (calcium voltage-gated channel auxiliary subunit gamma 5)
- CDC25B (cell division cycle 25B)
- CDK5R1 (cyclin dependent kinase 5 regulatory subunit 1)
- CDKN2D (cyclin dependent kinase inhibitor 2D)
- CFL1 (cofilin 1)
- CLDN16 (claudin 16)
- CLDN6 (claudin 6)
- COG2 (component of oligomeric golgi complex 2)
- COL11A1 (collagen type XI alpha 1 chain)
- CSF2 (colony stimulating factor 2)
- EGR3 (early growth response 3)
- EI24 (EI24 autophagy associated transmembrane protein)
- EPHA8 (EPH receptor A8)
- EXOG (exo/endonuclease G)
- FBXW11 (F-box and WD repeat domain containing 11)
- G6PC2 (glucose-6-phosphatase catalytic subunit 2)
- GALNT3 (polypeptide N-acetylgalactosaminyltransferase 3)
- GAMT (guanidinoacetate N-methyltransferase)
- GUSB (glucuronidase beta)
- HAX1 (HCLS1 associated protein X-1)
- HDAC5 (histone deacetylase 5)
- HERC6 (HECT and RLD domain containing E3 ubiquitin protein ligase family member 6)
- HSPG2 (heparan sulfate proteoglycan 2)
- HTR2A (5-hydroxytryptamine receptor 2A)
- ID1 (inhibitor of DNA binding 1)
- IFNA1 (interferon alpha 1)
- IFNA10 (interferon alpha 10)
- IFNA13 (interferon alpha 13)
- IFNA14 (interferon alpha 14)
- IFNA16 (interferon alpha 16)
- IFNA17 (interferon alpha 17)
- IFNA2 (interferon alpha 2)
- IFNA21 (interferon alpha 21)
- IFNA4 (interferon alpha 4)
- IFNA5 (interferon alpha 5)
- IFNA6 (interferon alpha 6)
- IFNA7 (interferon alpha 7)
- IFNA8 (interferon alpha 8)
- IFNAR1 (interferon alpha and beta receptor subunit 1)
- IL18 (interleukin 18)
- IL7 (interleukin 7)
- ITGB8 (integrin subunit beta 8)
- MAD2L1 (mitotic arrest deficient 2 like 1)
- MLH1 (mutL homolog 1)
- MYL6B (myosin light chain 6B)
- NAA11 (N-alpha-acetyltransferase 11, NatA catalytic subunit)
- NCOA3 (nuclear receptor coactivator 3)
- NCOR2 (nuclear receptor corepressor 2)
- NDRG2 (NDRG family member 2)
- NDUFB6 (NADH:ubiquinone oxidoreductase subunit B6)
- NOTCH1 (notch receptor 1)
- OLFM1 (olfactomedin 1)
- PDHA1 (pyruvate dehydrogenase E1 subunit alpha 1)
- PDIA6 (protein disulfide isomerase family A member 6)
- PFKP (phosphofructokinase, platelet)
- PIK3CB (phosphatidylinositol-4,5-bisphosphate 3-kinase catalytic subunit beta)
- PIK3CG (phosphatidylinositol-4,5-bisphosphate 3-kinase catalytic subunit gamma)
- PLCB1 (phospholipase C beta 1)
- PSMG1 (proteasome assembly chaperone 1)
- RAB23 (RAB23, member RAS oncogene family)
- RFC2 (replication factor C subunit 2)
- RPA2 (replication protein A2)
- RPGR (retinitis pigmentosa GTPase regulator)
- RRP12 (ribosomal RNA processing 12 homolog)
- SERPINA1 (serpin family A member 1)
- SOD1 (superoxide dismutase 1)
- SORD (sorbitol dehydrogenase)
- SULF2 (sulfatase 2)
- THY1 (Thy-1 cell surface antigen)
- TUBGCP5 (tubulin gamma complex component 5)
- TXNL4A (thioredoxin like 4A)
- YTHDC1 (YTH N6-methyladenosine RNA binding protein C1)

Study: PMC6021240
